Organism: Gallus gallus
Source: Gene Ontology annotations
Aspect: biological process
Evidence codes: IEA electronic annotation

Genes annotated directly (2):
- A0A8V1A7Z6: involved in, IEA
- PARK2 (parkin RBR E3 ubiquitin protein ligase): involved in, IEA

GO term: negative regulation of endoplasmic reticulum stress-induced neuron intrinsic apoptotic signaling pathway
Any process that stops, prevents or reduces the frequency, rate or extent of an endoplasmic reticulum stress-induced neuron intrinsic apoptotic signaling pathway.
Identifier: GO:1903382
Synonyms: down regulation of endoplasmic reticulum stress-induced neuron intrinsic apoptotic signaling pathway; down regulation of ER stress-induced neuron intrinsic apoptotic signaling pathway; down regulation of neuron intrinsic apoptotic signaling pathway in response to endoplasmic reticulum stress; down-regulation of endoplasmic reticulum stress-induced neuron intrinsic apoptotic signaling pathway; down-regulation of ER stress-induced neuron intrinsic apoptotic signaling pathway; down-regulation of neuron intrinsic apoptotic signaling pathway in response to endoplasmic reticulum stress
Parent terms: is a negative regulation of neuron apoptotic process; is a negative regulation of endoplasmic reticulum stress-induced intrinsic apoptotic signaling pathway; is a regulation of endoplasmic reticulum stress-induced neuron intrinsic apoptotic signaling pathway
Regulates: negatively regulates neuron intrinsic apoptotic signaling pathway in response to endoplasmic reticulum stress
